Disease: psoriatic arthritis
Species: Caenorhabditis elegans
Database: Alliance of Genome Resources disease annotations
Description: An arthritis that is characterized by joint inflammation that usually occurs in combination with psoriasis.
Identifier: DOID:9008
Synonyms: arthritic psoriasis; arthritis psoriatica; arthropathic psoriasis; Psoriasis Arthropathica; psoriatic arthropathy
Parent terms: is a autoimmune disease of skin and connective tissue; is a spondyloarthropathy; is a primary immunodeficiency disease; is a arthritis; is a psoriasis
Evidence codes: IEA electronic annotation

Associated genes (5):
- pik-1 (Pelle-like serine/threonine-protein kinase pik-1): implicated via orthology, IEA based on IRAK1 (Hsa)
- ptpn-22 (Protein-tyrosine-phosphatase): implicated via orthology, IEA based on PTPN22 (Hsa)
- sta-1 (Signal transducer and activator of transcription 1): implicated via orthology, IEA based on STAT3 (Hsa), STAT4 (Hsa)
- zmp-5 (Peptidase metallopeptidase domain-containing protein): marker via orthology, IEA based on MMP1 (Hsa), MMP3 (Hsa)
- zmp-6 (Peptidase metallopeptidase domain-containing protein): marker via orthology, IEA based on MMP3 (Hsa)
